# Parathyroid Hormone

Organism: Homo sapiens
Source: Enrichr library PhenGenI Association 2021
Set type: genes mapped to variants associated with a trait
Resource: https://www.ncbi.nlm.nih.gov/gap/phegeni

Genes (68):
AHR AKR1B10P2 APPBP2 ARHGEF3 ARMC2 ARMH4 BIN2P1 BMAL1 CASR CLDN14 CMYA5 CRACR2A CTD-2154B17.1 CTNND2 CYP24A1 DLX6-AS1 DPPA2P3 DSC3 ESR1 EXOC1 FAM32DP GADD45G HNRNPA1P23 HNRNPA3P13 IGLC7
KCND3 LINC00298 LINC00507 LINC00702 LINC00703 LMAN2 LOC101927960 LRP1B MIR302F MIR4290 MIR4419B MIR4425 MIR4756 MTX3 NCAM2 NHLRC1 NMU NRXN3 OPA1-AS1 PA2G4P6 PPCDC RAD17P1 RASSF10 RGS14 RNF144A
RORA RPL36AP45 RPL7P47 RPS12P12 RSPH14 SCAMP5 SEMA6D SEPTIN14 SQOR ST6GAL2 SYF2 TBC1D3C TMPRSS15 UNQ6494 USP32 XYLT1 YWHAEP7 ZSCAN31
